# Holt-Oram syndrome

Organism: Homo sapiens
Source: Enrichr library Jensen DISEASES
Set type: genes associated with a disease
Resource: http://diseases.jensenlab.org/

Genes (13):
CEBPB GATA4 GJA5 NKX2-5 NPPA RBM19 SALL4 TBX1 TBX18 TBX3 TBX5 TBX6 TFAP2B
